Organism: Bos taurus
Source: Gene Ontology annotations
Aspect: biological process
Evidence codes: IEA electronic annotation; ISS sequence or structural similarity

Genes annotated directly (6):
- SMPD1 (sphingomyelin phosphodiesterase 1): involved in, ISS; IEA
- DHX36 (DEAH-box helicase 36): involved in, ISS; IEA
- EIF2S1 (eukaryotic translation initiation factor 2 subunit alpha): involved in, ISS; IEA
- AURKB (aurora kinase B): involved in, IEA; ISS
- AQP1 (aquaporin 1): involved in, ISS
- COPS9 (COP9 signalosome subunit 9): involved in, ISS

Genes annotated directly: involved in, IEA (19):
A0AAF6YHR7, ATR, BAK1, CASP9, DDB2, ERCC4, MAPK13, METTL3, MYC, N4BP1, NEDD4, NOC2L, PRKCD, RBX1, RUVBL2, SDE2, TMEM161A, YY1, ZBTB1

Further genes annotated to more specific terms (26):
- ACTR5 (actin related protein 5)
- CDKN1A (cyclin dependent kinase inhibitor 1A)
- CRIP1 (cysteine rich protein 1)
- CUL4B (cullin 4B)
- DSG1 (desmoglein 1)
- ERCC1 (ERCC excision repair 1, endonuclease non-catalytic subunit)
- HYAL1 (hyaluronidase 1)
- HYAL2 (hyaluronidase 2)
- HYAL3 (hyaluronidase 3)
- MAP3K20 (mitogen-activated protein kinase kinase kinase 20)
- MAPK11 (mitogen-activated protein kinase 11)
- MC1R (melanocortin 1 receptor)
- MME (membrane metalloendopeptidase)
- MMP1 (matrix metallopeptidase 1)
- MMP2 (matrix metallopeptidase 2)
- MMP3 (matrix metallopeptidase 3)
- MMP9 (matrix metallopeptidase 9)
- NLRP1 (NLR family pyrin domain containing 1)
- OPN1SW (opsin 1, short wave sensitive)
- OPN5 (opsin 5)
- POLD3 (DNA polymerase delta 3, accessory subunit)
- PPID (peptidylprolyl isomerase D)
- SIRT1 (sirtuin 1)
- STK11 (serine/threonine kinase 11)
- TIMP1 (TIMP metallopeptidase inhibitor 1)
- XPC (XPC complex subunit, DNA damage recognition and repair factor)

GO term: cellular response to UV
Any process that results in a change in state or activity of a cell (in terms of movement, secretion, enzyme production, gene expression, etc.) as a result of an ultraviolet radiation (UV light) stimulus. Ultraviolet radiation is electromagnetic radiation with a wavelength in the range of 10 to 380 nanometers.
Identifier: GO:0034644
Synonyms: cellular response to ultraviolet light stimulus; cellular response to ultraviolet radiation stimulus; cellular response to UV light stimulus; cellular response to UV radiation stimulus
Parent terms: is a response to UV; is a cellular response to light stimulus
Child terms with annotated genes: phototransduction, UV (1); UV-damage excision repair (8); cellular response to UV-A (9); cellular response to UV-B (11)
